Set: cd5
Organism: Homo sapiens
Source: Harmonizome dataset GeneRIF Biological Term Annotations
Set type: biological term
Association: gene-biological term associations from literature-supported statements describing functions of genes
Measurement: association by literature curation
CD5 molecule.  (NCBI Entrez Gene Database, 921)

Genes (28):
CCND1, KIT, CD80, NFATC1, RHD, ITGAX, IL15, MT1A, ABCB1, IL10, LY75, ZAP70, TLR7, IL6, CD99, PLXNB1, IL23R, SEMA4D, STAT3, CD19, BCL6, CD5, IGH, CSNK2A1, FYN,
BRAF, BCL2, MCL1
